Disease: autosomal recessive spinocerebellar ataxia 33
Species: Homo sapiens
Database: Alliance of Genome Resources disease annotations
Description: An autosomal recessive cerebellar ataxia characterized by delayed motor development apparent in infancy, unsteady ataxic gait, intention tremor, nystagmus, and speech delay with dysarthria that has material basis in homozygous mutation in the RNU12 gene on chromosome 22q13.
Identifier: DOID:0070414
Synonyms: SCAR33
Parent terms: is a autosomal recessive cerebellar ataxia
Evidence codes: IAGP association of genotype and phenotype

Associated genes (1):
- RNU12 (RNA, U12 small nuclear): implicated, IAGP
